microRNA set: ZFP14
Species: Homo sapiens
Database: miEAA, NPInter mature

microRNAs (14):
- hsa-miR-1-3p
- hsa-miR-2054
- hsa-miR-206
- hsa-miR-22-3p
- hsa-miR-369-3p
- hsa-miR-374a-3p
- hsa-miR-491-3p
- hsa-miR-515-3p
- hsa-miR-519e-3p
- hsa-miR-613
- hsa-miR-621
- hsa-miR-646
- hsa-miR-655-3p
- hsa-miR-888-3p
